Organism: Caenorhabditis elegans
Source: Alliance of Genome Resources disease annotations
Evidence codes: IEA electronic annotation

Associated genes (1):
- unc-2 (Voltage-dependent calcium channel type A subunit alpha-1): implicated via orthology, IEA based on CACNA1A (Hsa), Cacna1a (Mmu)

Disease: episodic ataxia type 2
An episodic ataxia that is characterized by periodic ataxia and nystagmus, and has material basis in autosomal dominant inheritance of mutation in the calcium channel gene CACNA1A.
Identifier: DOID:0050990
Synonyms: acetazolamide-responsive episodic ataxia syndrome; Acetazolamide-Responsive Hereditary Paroxysmal Cerebellar Ataxia; APCA; Ataxia, Familial Paroxysmal; CAPA; Cerebellar ataxia, paroxysmal, Acetazolamide-responsive
Parent terms: is a episodic ataxia; is a pathologic nystagmus
